Organism: Homo sapiens
Source: ChEA3 tissue library, heart
Content: genes co-expressed with the factor in samples of this tissue

Co-expressed genes (300):
EXOC1, IBTK, LIG4, STT3B, STXBP3, COG3, CUL2, ABRAXAS2, BLZF1, GNPDA2, RNF139, ZHX1, SMIM13, NBN, ZFR, TOMM70, STX7, SLC35F5, CAPN7, ZFP28, FAM8A1, PJA2, STAM2, RAB3GAP1, TBK1,
CNEP1R1, PRORP, SEPSECS, PEX13, CMTR2, MAP3K7, ARL14EP, BBS10, EIF2S1, TRAPPC6B, OXR1, IPO7, CGGBP1, SLC25A46, FHIP2A, ZDHHC17, ASNSD1, SEC22C, YME1L1, FPGT, LMBRD2, RANBP6, PIGN, EIF2A, ERGIC2,
ABCD3, MTMR6, UPRT, RBM45, RBAK, AGGF1, KLHDC10, GOPC, GPATCH11, ZNF449, MINDY3, IPO8, TMEM117, EXOC8, PRELID3B, ATP11B, ARL8B, AP5M1, PIK3CA, ZMYM5, CCDC126, ARHGAP12, RABL3, SPIRE1, PLEKHF2,
SKIC3, SECISBP2L, AP1AR, PRMT3, GORAB, ARMC1, MTFR1, RNF170, ARMCX5, DCTN4, BTBD10, ZNF432, ATG5, FASTKD2, FAABTP, EXOC5, RYK, LYRM2, MTRF1, DNAJC13, CLIC4, FBXL3, ZNF542P, AP3M2, IARS2,
URI1, SPCS3, TMEM184C, NEK1, HBP1, TCAIM, NMD3, VPS54, ZNF12, CHIC1, CTNNA1, SOCS4, PDIK1L, EFCAB7, YIPF6, AZI2, POLR2B, RNF11, ZBTB6, RNF19A, LAMTOR3, ZNF502, PNPLA8, SH3GLB1, DHX32,
SSR3, ZBED8L, GUF1, MIA3, ARMC8, MTMR9, POLR2M, TMEM47, TAPT1, ITCH, LYSMD3, LRRC40, FKTN, USO1, KPNA3, PIK3R4, BAG5, ZFP91, ZNF770, NADK2, TBC1D12, CPNE3, FBXO34, DDHD2, UFL1,
ODR4, KIF5B, WDR48, FAN1, DCAF17, IFT88, OPA1, TRNT1, PIGK, AKAP11, ITGAV, UTP14C, DNAJC3, MMGT1, WDR5B, CDV3, ZCCHC4, DDX59, ZSCAN26, USP38, TMED10, ASTE1, RAB5A, SYNJ1, DCUN1D4,
KLHL20, AGPS, MED23, USP12, USP16, LANCL1, NAA30, ZNF271P, FASTKD3, SCFD1, MBLAC2, TRUB1, KATNAL1, SLC30A6, ZMYND11, NARS1, SLK, KIFBP, QRSL1, ATRN, CEP20, SRP54, NHLRC3, ZW10, DCLRE1A,
MTNAP1, TTC27, PALS1, TENT2, THAP12, CCDC43, CDC27, MAP4K3, CRK, ETF1, HBS1L, EIF5, ENTPD5, IFIT5, TRAPPC8, COX15, INTS13, VAMP7, SELENOT, THAP1, SNX13, UIMC1, DPP8, STYX, SLC30A9,
AASDH, EPC2, MFN1, VPS35, RMND1, CLPX, RBM18, ZNF654, YOD1, APC, LZIC, TRIM37, ZFYVE16, FBXO3, TTC14, DPY19L1, FCHO2, TRPC1, SERINC1, SCAF11, ELMOD2, USP32, TXNDC9, RABEP1, EMC2,
CAMSAP2, TLK1, HECTD1, RPS6KC1, SPAG9, ATF2, ATAD1, ZNF224, NAPEPLD, ABHD13, TMED7, ATG4C, EDEM3, RSPH3, WDR47, PPP4R3A, ABCA11P, SEPTIN10, ACTR6, MBTPS2, RCHY1, SNX7, FBXO28, PICALM, BIVM,
CDC42, NAPB, DLG1, RNF13, PIBF1, TMED5, GLRB, ACTR8, FOXN2, LRPPRC, HCFC2, BRCC3, ZNF181, ZNF518B, UBE4A, COMMD10, PLAA, OXSR1, ZNF155, KATNA1, ICE1, ZNF501, MED7, WDR44, MAP3K2

Transcription factor: MSANTD4 (Myb/SANT DNA binding domain containing 4 with coiled-coils)
